# cellular response to fluoride

Organism: Rattus norvegicus
Source: Gene Ontology annotations
Aspect: biological process
Evidence codes: IDA direct assay; IEP expression pattern

Any process that results in a change in state or activity of a cell (in terms of movement, secretion, enzyme production, gene expression, etc.) as a result of a fluoride stimulus.

Genes annotated directly (4):
- Bcl2 (BCL2, apoptosis regulator): involved in, IEP PMID:16388103
- Col1a1 (collagen type I alpha 1 chain): involved in, IEP PMID:21093551
- Ncam1 (neural cell adhesion molecule 1): involved in, IEP PMID:17537562
- Plcb1 (phospholipase C beta 1): involved in, IDA PMID:11377826

Identifier: GO:1902618
Parent terms: is a cellular response to chemical stimulus; is a response to fluoride
